Organism: Gallus gallus
Source: Gene Ontology annotations
Aspect: biological process
Evidence codes: IBA biological aspect of ancestor; IEA electronic annotation

Genes annotated directly (1):
- BCAT1 (branched chain amino acid transaminase 1): involved in, IBA; IEA

Genes annotated directly: involved in, IEA (4):
ACADSB ACAT1 BCKDHB DBT

GO term: L-isoleucine catabolic process
The chemical reactions and pathways resulting in the breakdown of L-isoleucine.
Identifier: GO:0006550
Synonyms: isoleucine breakdown; isoleucine catabolism; isoleucine degradation
Parent terms: is a branched-chain amino acid catabolic process; is a proteinogenic amino acid catabolic process
